GO term: olfactory bulb development
Species: Canis lupus familiaris
Database: Gene Ontology annotations
Description: The progression of the olfactory bulb over time from its initial formation until its mature state. The olfactory bulb coordinates neuronal signaling involved in the perception of smell. It receives input from the sensory neurons and outputs to the olfactory cortex.
Identifier: GO:0021772
Parent terms: is a animal gross anatomical part developmental process; part of olfactory lobe development
Child terms with annotated genes: olfactory bulb interneuron differentiation (2); tangential migration from the subventricular zone to the olfactory bulb (2); olfactory bulb mitral cell layer development (2)
Aspect: biological process
Evidence codes: IEA electronic annotation

Genes annotated directly: involved in, IEA (8):
- CSF1R (colony stimulating factor 1 receptor)
- GSX2 (GS homeobox 2)
- KIF14 (kinesin family member 14)
- LRRK2 (leucine rich repeat kinase 2)
- SALL1 (spalt like transcription factor 1)
- SALL3 (spalt like transcription factor 3)
- SEMA3A (semaphorin 3A)
- SLIT2 (slit guidance ligand 2)

Further genes annotated to more specific terms (3):
- ERBB4 (erb-b2 receptor tyrosine kinase 4)
- OGDH (oxoglutarate dehydrogenase)
- WNT5A (Wnt family member 5A)
